Cell type: Epithelial cell, Blood, Pancreatic Ductal Carcinoma
Species: Homo sapiens
Database: CellMarker 2.0
Cell Ontology: CL:0000066
Papers: Pancreatic circulating tumor cell detection by targeted single-cell next-generation sequencing. Cancer letters 2020 (PMID 32896616)
Tissue: Blood
Condition: Pancreatic Ductal Carcinoma

Marker genes (1):
- EPCAM (epithelial cell adhesion molecule): experiment (PMID 32896616)
